Gene set: C2
Species: Caenorhabditis elegans
Database: WormEnrichr library Pfam Domains 2019
Set type: genes whose proteins contain a domain or belong to a family

Genes (17):
- rbf-1 (Rabphilin-1)
- syd-1 (Rho GTPase-activating protein syd-1)
- fer-1 (C2 domain-containing protein;Sperm vesicle fusion protein fer-1)
- rgs-7 (C2 domain-containing protein;RGS domain-containing protein;Regulator of G-protein signaling rgs-7)
- nra-1 (Nicotinic receptor-associated protein 1)
- unc-13 (Phorbol ester/diacylglycerol-binding protein unc-13;Protein kinase C)
- unc-10 (Rab-3-interacting molecule unc-10)
- gap-2 (Ras GTPase-activating protein gap-2)
- snt-1 (C2 domain-containing protein;Synaptotagmin-1)
- aex-1 (C2 domain-containing protein aex-1)
- pkc-1 (Protein kinase C;Protein kinase C-like 1B)
- snt-2 (Synaptotagmin 2)
- cla-1 (Protein clarinet)
- plc-3 (1-phosphatidylinositol 4,5-bisphosphate phosphodiesterase gamma plc-3)
- plc-1 (1-phosphatidylinositol 4,5-bisphosphate phosphodiesterase epsilon-1;Phosphoinositide phospholipase C)
- piki-1 (Phosphatidylinositol 3-kinase piki-1)
- pkc-2 (Protein kinase C;Protein kinase C-like 2)
